H322 Cytosol C1 30609389
Homo sapiens, Enrichr library SubCell BarCode

Set type: proteins located in a subcellular compartment
Resource: http://www.subcellbarcode.org/

Genes (374):
AAR2, ACACA, ACTR1B, ACYP2, ADRM1, AEBP2, AFG2A, AFG2B, AGTPBP1, AIRIM, AKAP10, AKT1S1, ALS2, ANAPC4, ANAPC5, ANKRD28, ANKRD44, AP1B1, AP1G1, AP1G2, AP1S1, AP3B1, AP3D1, AP3M1, AP3S1,
AP4B1, AP4E1, AP4M1, AP4S1, AP5B1, AP5M1, AP5Z1, APPL1, ARAF, ARFGEF2, ARFGEF3, ARHGAP1, ARHGAP29, ARHGEF37, ARL2, ARMC2, ARMC9, ARMCX5, ATG2A, ATP6V1A, ATP6V1B1, ATP6V1B2, ATP6V1D, ATP6V1E1, ATP6V1F,
ATP6V1H, ATXN10, AVL9, AZIN1, BAIAP3, BBS4, BCR, BIRC6, C12orf60, C9orf72, CAD, CAMK2G, CAMSAP2, CARD10, CASTOR2, CCDC9, CCT2, CCT3, CCT4, CCT5, CCT6A, CCT6B, CCT7, CCT8, CDIN1,
CEP44, CFAP410, CHST7, CINP, CLASP2, CMIP, COASY, CUL7, CUL9, CYREN, DCTN1, DCTN5, DDHD1, DDHD2, DGKZ, DHRS11, DMXL1, DMXL2, DNAJC21, DNAJC9, DNPEP, DOP1A, DOP1B, DSTYK, DUSP23,
DUSP7, DYNC1H1, DYNC1I2, DYNC1LI1, DYNC2I2, DYNC2LI1, DYNLRB1, DYNLT1, DYNLT3, EHD1, EHD4, EIF2B1, EIF5A2, ELMO1, ELMO3, ENDOV, ENPEP, EPG5, EPM2A, FBXL12, FBXO32, FBXO5, FBXW11, FERMT2, FLCN,
FRYL, FTSJ1, GABARAP, GABARAPL1, GABARAPL2, GAN, GBF1, GEMIN6, GOLPH3L, GPATCH2, GRHPR, GSTZ1, GTPBP1, HAGH, HAUS2, HAUS3, HAUS6, HAUS7, HAUS8, HEATR5A, HECTD3, HECTD4, HERC1, HPS5, ICA1,
ICA1L, IGHA1, IGHV2-70, IKBKE, ILK, IPO7, IQCB1, IRAK2, IREB2, KCMF1, KCNA3, KCTD21, KEAP1, KHNYN, KIAA0930, KIF11, KIF1B, LCMT2, LIMK1, LTV1, LYPLA1, LYST, MAGED1, MAGED2, MAP3K5,
MAP3K6, MAPKAP1, MARK1, MARK3, MAST2, MBNL3, MELK, METAP2, MGLL, MLST8, MMS19, MON2, MTMR14, MTMR3, MTMR6, MTMR8, MTMR9, MTSS2, MVB12B, MYO9A, MZT1, MZT2B, N4BP2, NAPB, NAPG,
NCAPG, NEDD4, NEK1, NISCH, OLFM2, OSBPL1A, PARP12, PATL1, PDCL3, PEG10, PHKA1, PHKB, PHKG2, PICK1, PIK3C2A, PKN2, PLAAT3, PLEKHG2, PNMA1, POLR2M, PPP2R3A, PREPL, PRKCI, PRKD1, PRKD2,
PRKD3, PSMA1, PSMA3, PSMA4, PSMA5, PSMA6, PSMA7, PSMB1, PSMB10, PSMB2, PSMB3, PSMB4, PSMB5, PSMB6, PSMB7, PSMC1, PSMC2, PSMC3, PSMC4, PSMC5, PSMC6, PSMD1, PSMD11, PSMD12, PSMD13,
PSMD14, PSMD2, PSMD3, PSMD4, PSMD6, PSMD7, PSMD8, PSME4, PTPDC1, PTPN23, PYGB, PZP, QTRT2, R3HCC1, RABGAP1, RANGRF, RAPGEF2, RGL2, RICTOR, RIN2, RINL, RIOK2, RIPOR1, RNF126, ROGDI,
RPAP2, RPS6KB2, RRAGD, RWDD2A, SDCBP, SEC14L1, SEC23IP, SEC24A, SH3BP5, SH3BP5L, SH3PXD2A, SHFL, SKIC2, SKIC3, SLC12A5, SLC22A8, SLC52A3, SMCR8, SMURF2, SMYD4, SNAP29, SNX17, SNX8, SPART, SPG11,
SPG21, SPMIP7, SRGAP1, SRGAP3, STOX1, STXBP2, SYAP1, TAB3, TANGO6, TARBP1, TBC1D14, TBC1D9B, TBK1, TCP1, TCP11L2, TEDC1, TESK2, TFEB, TNK1, TPD52, TPD52L1, TPD52L2, TRIM16L, TRIM26, TRIM68,
TRIO, TRMT112, TRMT44, TSC2, TSG101, TSLIG3C, TSR3, TTC12, TTI1, TTI2, TTLL4, TUBE1, TUBG1, TUBGCP2, TUBGCP3, TUBGCP4, TUBGCP5, TUBGCP6, TXNDC9, TXNL4B, TYW2, TYW3, UBE2D2, UBE3C, UBR4,
UBXN6, UCHL5, USP21, USP40, USP9X, USP9Y, VPS28, VPS9D1, WDFY3, WDR41, WDR6, WDR7, WDR81, WDR91, WIPI1, XPO6, ZC3H6, ZFP36L2, ZFYVE1, ZFYVE28, ZNF77, ZNFX1, ZSWIM8, ZZEF1
